Gene list: vcp
Species: Homo sapiens
Database: Harmonizome dataset GeneRIF Biological Term Annotations
Description: valosin containing protein. The protein encoded by this gene is a member of a family that includes putative ATP-binding proteins involved in vesicle transport and fusion, 26S proteasome function, and assembly of peroxisomes. This protein, as a structural protein, is associated with clathrin, and heat-shock protein Hsc70, to form a complex. It has been implicated in a number of cellular events that are regulated during mitosis, including homotypic membrane fusion, spindle pole body function, and ubiquitin-dependent protein degradation. [provided by RefSeq, Jul 2008] (NCBI Entrez Gene Database, 7415)
Set type: biological term
Association: gene-biological term associations from literature-supported statements describing functions of genes
Measurement: association by literature curation

Genes (29):
AKT1, ASPSCR1, CAPN3, CAV1, CFTR, EGF, ELF2, EPSTI1, IL4, IL6, KLF8, MAPT, MIR129-1, MIR129-2, NF1, NPLOC4, PBX1, PBX2, PTPRO, RELA, SH2D1A, SQSTM1, TARDBP, TNF, UBXN6,
UFD1, VCP, VCPKMT, WRN
